# BAY-899

Organism: Homo sapiens
Source: Probes & Drugs

Targets (8):
- CYP2C8 (cytochrome P450 family 2 subfamily C member 8): biochemical pActivity 5.51
- CYP2C9 (cytochrome P450 family 2 subfamily C member 9): biochemical pActivity 5.0
- KCNH2 (potassium voltage-gated channel subfamily H member 2): cellular pActivity 4.97
- LHCGR (luteinizing hormone/choriogonadotropin receptor): antagonist; biochemical pActivity 6.73; cellular pActivity 6.73
- OPRK1 (opioid receptor kappa 1): biochemical pActivity 5.12
- SIGMAR1 (sigma receptor chaperone 1): biochemical pActivity 5.84
- TMEM97 (transmembrane protein 97): biochemical pActivity 5.69
- TSHR (thyroid stimulating hormone receptor): biochemical pActivity 4.62; cellular pActivity 4.62
